Disease: early onset progressive encephalopathy with brain atrophy and thin corpus callosum
Species: Xenopus laevis
Database: Alliance of Genome Resources disease annotations
Description: An autosomal recessive intellectual developmental disorder characterized by onset at birth or in infancy of developmental delay, intellectual disability, seizures, secondary hypomyelination, cerebral atrophy, and thin corpus callosum that has material basis in homozygous or compound heterozygous mutation in the TBCD gene on chromosome 17q25.
Identifier: DOID:0070423
Synonyms: EARLY-ONSET PROGRESSIVE DIFFUSE BRAIN ATROPHY-MICROCEPHALY-MUSCLE WEAKNESS-OPTIC ATROPHY SYNDROME; PEBAT; TBCD-related condition; TBCD-RELATED DISORDERS
Parent terms: is a autosomal recessive intellectual developmental disorder; is a Atrophy; is a Nervous System Malformations
Evidence codes: IEA electronic annotation

Associated genes (2):
- tbcd.L (tubulin folding cofactor D L homeolog): implicated via orthology, IEA based on TBCD (Hsa)
- tbcd.S (tubulin folding cofactor D S homeolog): implicated via orthology, IEA based on TBCD (Hsa)
